Organism: Mus musculus
Source: Alliance of Genome Resources disease annotations
Evidence codes: IEA electronic annotation

Associated genes (1):
- Slc25a26 (solute carrier family 25 (mitochondrial carrier, phosphate carrier), member 26): implicated via orthology, IEA based on CG4743 (Dme), SLC25A26 (Hsa)

Disease: combined oxidative phosphorylation deficiency 28
A combined oxidative phosphorylation deficiency that has material basis in homozygous or compound heterozygous mutation in the SLC25A26 gene on chromosome 3p14.1.
Identifier: DOID:0111470
Synonyms: COXPD28; neonatal severe cardiopulmonary failure due to mitochondrial methylation defect
Parent terms: is a autosomal recessive disease; is a combined oxidative phosphorylation deficiency
